intracellular lipid transport
Arabidopsis thaliana, Gene Ontology annotations

The directed movement of lipids within cells.

Identifier: GO:0032365
Parent terms: is a lipid transport; is a intracellular transport
Child terms with annotated genes: long-chain fatty acid import into peroxisome (1); intracellular sterol transport (9); ER to chloroplast lipid transport (3)
Aspect: biological process
Evidence codes: IDA direct assay; IMP mutant phenotype; TAS traceable author statement

Genes annotated directly (2):
- ABCI15 (trigalactosyldiacylglycerol2): acts upstream of or within, IMP PMID:21309871
- SCP2 (sterol carrier protein 2): acts upstream of or within, TAS PMID:18687588 | involved in, IDA PMID:15456765

Further genes annotated to more specific terms (13):
- AT5G06480 (Immunoglobulin E-set superfamily protein)
- AT2G44640 (TRIGALACTOSYLDIACYLGLYCEROL-like protein)
- AT2G26370 (MD-2-related lipid recognition domain-containing protein)
- AT3G44100 (MD-2-related lipid recognition domain-containing protein)
- AT2G16005 (MD-2-related lipid recognition domain-containing protein)
- ABCD1 (peroxisomal ABC transporter 1)
- AT5G23830 (MD-2-related lipid recognition domain-containing protein)
- AT5G16210 (HEAT repeat-containing protein)
- AT1G27695 (glycine-rich protein)
- ARV2 (Arv1-like protein)
- ARV1 (ARV1 family protein)
- AT3G11780 (MD-2-related lipid recognition domain-containing protein / ML domain-containing protein)
- PDE320 (pigment defective 320)
